B.arap
Caenorhabditis elegans, Alliance of Genome Resources curated wild-type expression

post-embryonic cell of pedigree B.arap

Identifier: WBbt:0007061
Parent terms: is a post-embryonic cell

Genes expressed here (1):
- lin-29 (C2H2-type domain-containing protein;Zinc finger transcription factor lin-29): (Nematoda Life Stage, immunohistochemistry) PMID:9986728
